Organism: Homo sapiens
Source: Probes & Drugs

Targets (18):
- ALDH1A1 (aldehyde dehydrogenase 1 family member A1): biochemical pActivity 5.6
- FFP: biochemical pActivity 4.85
- FTL (ferritin light chain): biochemical pActivity 4.6
- GAA (alpha glucosidase): biochemical pActivity 4.65
- HBB (hemoglobin subunit beta): biochemical pActivity 4.9
- HSD17B10 (hydroxysteroid 17-beta dehydrogenase 10): biochemical pActivity 4.8
- HSF1 (heat shock transcription factor 1): cellular pActivity 4.33
- HTT (huntingtin): biochemical pActivity 4.45
- KMT2A (lysine methyltransferase 2A): biochemical pActivity 5.0
- LMNA (lamin A/C): biochemical pActivity 4.85
- MAPT (microtubule associated protein tau): biochemical pActivity 5.18
- MEN1 (menin 1): biochemical pActivity 5.0
- MMP13 (matrix metallopeptidase 13): biochemical pActivity 5.09
- NPC1 (NPC intracellular cholesterol transporter 1): biochemical pActivity 5.85
- NPSR1 (neuropeptide S receptor 1): biochemical pActivity 5.1
- RAB9A (RAB9A, member RAS oncogene family): biochemical pActivity 6.2
- RORC (RAR related orphan receptor C): biochemical pActivity 4.5
- SMN1 (survival of motor neuron 1, telomeric): biochemical pActivity 5.15

Compound: PD218465
